Caspase-1 (CASP1)
Therapeutic Target Database, clinical trial target

Gene: CASP1
Synonyms: P45; Interleukin-1 beta-converting enzyme; Interleukin-1 beta converting enzyme; Interleukin-1 beta convertase; IL1BCE; IL1BC; IL-1BC; IL-1 beta-converting enzyme; IL-1 beta converting enzyme; ICE; CASP-1
Class: Peptidase
EC number: EC 3.4.22.36
Function: Important for defense against pathogens. Cleaves and activates sterol regulatory element binding proteins (SREBPs). Can also promote apoptosis. Upon inflammasome activation, during DNA virus infection but not RNA virus challenge, controls antiviral immunity through the cleavage of CGAS, rendering it inactive. Thiol protease that cleaves IL-1 beta between an Asp and an Ala, releasing the mature cytokine which is involved in a variety of inflammatory processes.

Drugs by highest clinical status
Phase 2: Belnacasan (inhibitor); PRALNACASAN (modulator); Nivocasan (modulator); AC-201 (inhibitor)
Patented: Ac-YVAD-FMK (inhibitor); Ac-YVAD-cmk (inhibitor)
Terminated: VE-16084 (inhibitor); L-709049 (inhibitor); SDZ-224-015 (modulator)
Investigative: YVAD (inhibitor); Z-YVAD-CHO (inhibitor); Z-VAD-CHO (inhibitor); Z-YVAD-FMK (inhibitor); M826 (inhibitor)
